# Hyperornithinemia with Gyrate Atrophy (HOGA)

Organism: Rattus norvegicus
Source: PathWhiz, Enrichment Map gene sets
Note: members projected from human orthologs

Genes (19):
Arg1, Asl, Ass1, Ckb, Cps1, Dao, Eprs1, Gamt, Gatm, Glud1, Got1, Nos1, Oat, Otc, P4ha3, Prodh1, Pycr2, Rars2, Slc25a15

Identifier: PW000481
